# LHX4 (LIM homeobox 4)

Organism: Homo sapiens
Source: ChEA3, ARCHS4 co-expression library
Content: the 300 genes whose expression follows the factor's most closely across public RNA-seq samples

Co-expressed genes (300):
GGA2, VSX2, GNB3, SLC25A6P5, NEUROD4, IMPG2, MCF2, RPSAP23, SLC5A7, PMM2P1, RCVRN, PDE6H, CDHR1, NEFM, ETV3L, DDX17, PDC, BPIFB9P, PRKDC, TPH1, HNRNPU, NSD1, LRIT1, KRT8P27, USP24,
NEFL, OR10AH1P, HUWE1, UNC93B8, TRRAP, PLEKHG5, UBR4, KMT2D, TICRR, SMG1, CNGB3, SFPQ, NUFIP2, CPLX3, ERC1, CPLX4, RNF169, KMT2A, MDN1, HOXD3, DHX9, RPL12P37, MPHOSPH9, CICP5, CNOT1,
ALMS1, AXIN1, HELZ, NSD2, PRPF8, ST6GALNAC6, HEATR1, POLE, QSER1, RXRG, BPTF, RORB, CKAP5, TAOK1, CAMSAP1, SRRM2, COX6CP8, BIRC6, DDX11, DARS2, LARP1, TPR, UBR5, XPO1, POLR1A,
PHOX2B, CHML, SRCAP, NR2C2, TCF20, GSE1, NKX6-1, PANK3, ICE1, PRRC2B, CLASP1, SF3B3, OTX2, XPO5, GSK3B, ILF3, SMARCC1, KDM1A, NUP205, ELOCP4, IGHD1-1, IGHD1-14, IGHD1-20, IGHD1-26, IGHD1-7,
IGHD1OR15-1A, IGHD1OR15-1B, IGHD2-21, IGHD4-11, IGHD4-17, IGHD4-23, IGHD4-4, IGHD4OR15-4A, IGHD4OR15-4B, IGHD5-12, IGHD5-18, IGHD5-24, IGHD5-5, IGHD5OR15-5A, IGHD5OR15-5B, IGHD6-13, IGHD6-19, IGHD6-25, IGHD6-6, IGHD7-27, IGHVIII-22-2, TRBD1, TRDD1, TRDD2, TRDD3,
NMTRS-TGA3-1, TRIM60P10Y, KRTAP5-14P, IGHD3OR15-3A, IGHD3OR15-3B, TSPY21P, ZNF609, ELOCP13, MTMR4, CRX, BCOR, ACIN1, CDK12, PRR14L, IGHD2OR15-2A, IGHD2OR15-2B, MTCYBP21, SPEN, MTND3P3, TSPY16P, AIPL1, MGA, SP1, AASS, GCN1,
ELOCP9, DIDO1, YWHAEP2, POGZ, ACACA, SETD5, URB1, DUX4L37, CDY8P, ANAPC1, EP300, MED13, RGS7BP, ZBTB37, GAS2L1, GTF2I, OR8F1P, PCBP4, ARID1A, NANOGP7, FUBP1, DMTF1, SMC1A, ANKRD17, GATAD2B,
DCX, DICER1, CAMSAP2, PCDH11X, YLPM1, MTND3P20, MTOR, WASH5P, NUP155, CDC25A, NF1, AIMP1P1, ZBTB39, KY, PRSS46P, ZC3H11A, MSI2, ASPM, NBPF1, NRL, UBN2, POLA1, CREBZF, MED13L, MACF1,
KDM3B, HERC2, TUBB, LRPPRC, CEP192, ASXL2, ENOSF1, MDC1, NUP153, SLC38A1, JRK, BLTP2, TNPO1, WNK1, CCNT1, RCC2, ACLY, FAM169A, UBAP2L, ELOCP10, ELOCP34, IGKV2D-36, RHBDL3, RBM12B, IPO7,
CHD4, PRRC2C, PAICS, LRP8, EXO1, U2SURP, TOPBP1, CRIPTOP1, RBM15, EIF4G3, HCFC1, PIP5K1A, HECTD4, MTND5P1, AMER1, NCAPG2, KHDC4, SERBP1, RFX7, CCDC14, USP9YP24, DUX4L17, CAD, PBRM1, CLSTN2,
TASOR2, WDFY3, EIF4B, ABCA4, PARP1, TRPC5OS, TANC2, KDM5B, INCENP, USP34, KIAA1328, NOLC1, TRIM33, BRK1P2, NUP210, EGFLAM, IGHVII-67-1, KPNB1, ESRRG, POM121, RPAP2, CBX2, IGF2BP3, IGF2BP1, CCDC85C,
FUS, HTATSF1P2, GTF3C1, EPRS1, HOXC4, LRRC37A4P, CHD8, ELOCP17, ESPL1, NEMP1, IPO9, BRIP1, MYSM1, TMPO, TRIO, G3BP1, PRRC2A, CELF1, RRP1B, ANO2, NFAT5, N4BP2, SMG7, BLOC1S6, TTF2
